Organism: Macaca mulatta
Source: Gene Ontology annotations
Aspect: biological process
Evidence codes: IBA biological aspect of ancestor; IEA electronic annotation

Genes annotated directly (4):
- TUFM: involved in, IBA
- MRPL44 (mitochondrial ribosomal protein L44): involved in, IBA; IEA
- TSFM: involved in, IEA; IBA
- GFM1: involved in, IEA; IBA

Further genes annotated to more specific terms (1):
MTRFR

GO term: mitochondrial translational elongation
The successive addition of amino acid residues to a nascent polypeptide chain during protein biosynthesis in a mitochondrion.
Identifier: GO:0070125
Synonyms: mitochondrial translation elongation
Parent terms: is a translational elongation; part of mitochondrial translation
Child terms with annotated genes: rescue of stalled mitochondrial ribosome (1)
